GO term: mannose catabolic process
Species: Saccharomyces cerevisiae S288C
Database: Gene Ontology annotations
Description: The chemical reactions and pathways resulting in the breakdown of mannose, the aldohexose manno-hexose, the C-2 epimer of glucose.
Identifier: GO:0019309
Synonyms: mannose breakdown; mannose catabolism; mannose degradation
Parent terms: is a mannose metabolic process; is a hexose catabolic process
Aspect: biological process
Evidence codes: IMP mutant phenotype; RCA reviewed computational analysis

Genes annotated directly (1):
- AMS1 (alpha-mannosidase): involved in, IMP (part of cellular response to nitrogen starvation) PMID:26947009; IMP (part of cellular response to glucose starvation) PMID:26947009

Genes annotated directly: involved in, RCA (4):
GLK1, HXK1, HXK2, PMI40
